Gene set: iron ion transmembrane transporter activity (GO:0005381)
Species: Saccharomyces cerevisiae
Database: YeastEnrichr library GO Molecular Function 2018
Set type: genes annotated to a Gene Ontology molecular function

Genes (9):
- MRS4 (Fe(2+) transporter)
- CCC1 (Ccc1p)
- FET4 (Fet4p)
- FET5 (ferroxidase FET5)
- MRS3 (Fe(2+) transporter)
- GMC1 (putative oxidoreductase)
- FET3 (ferroxidase FET3)
- FTH1 (Fth1p)
- FTR1 (high-affinity iron permease FTR1)
